Organism: Xenopus tropicalis
Source: Gene Ontology annotations
Aspect: biological process
Evidence codes: IBA biological aspect of ancestor; ISS sequence or structural similarity

Genes annotated directly (2):
- cisd2 (CDGSH iron sulfur domain 2): acts upstream of or within, ISS | involved in, IBA
- fundc1 (FUN14 domain containing 1): acts upstream of or within, ISS

Genes annotated directly: involved in, IBA (9):
- atg2b
- atg3
- atg2a
- atg12
- wipi1 (WD repeat domain, phosphoinositide interacting 1)
- wdr45 (WD repeat domain 45)
- wipi2 (WD repeat domain, phosphoinositide interacting 2)
- rb1cc1 (RB1 inducible coiled-coil 1)
- wdr45b (WD repeat domain 45B)

Further genes annotated to more specific terms (34):
- ambra1
- atg10
- atg13
- atg14
- atg4a
- atg4b
- atg4c
- atg4d
- atg5
- atg7
- atg9a
- atg9b
- becn1
- bnip3 (BCL2/adenovirus E1B 19kDa interacting protein 3)
- gabarap (GABA(A) receptor-associated protein)
- gabarapl1 (GABA(A) receptor-associated protein like 1)
- gabarapl2 (GABA(A) receptor-associated protein like 2)
- LOC100496229 (microtubule-associated proteins 1A/1B light chain 3C)
- lrba (LPS-responsive vesicle trafficking, beach and anchor containing)
- map1lc3a (microtubule associated protein 1 light chain 3 alpha)
- map1lc3b (microtubule associated protein 1 light chain 3 beta)
- map1lc3c (microtubule associated protein 1 light chain 3 gamma)
- nipsnap1 (nipsnap homolog 1)
- nipsnap2 (nipsnap homolog 2)
- nipsnap3a (nipsnap homolog 3A)
- snx30 (sorting nexin family member 30)
- snx7 (sorting nexin 7)
- spata18a (spermatogenesis associated 18a)
- spata18b (spermatogenesis associated 18b)
- sqstm1 (sequestosome 1)
- stk35 (serine/threonine kinase 35)
- ulk1
- ulk2
- ulk3 (unc-51 like kinase 3)

GO term: autophagy of mitochondrion
The autophagic process in which mitochondria are delivered to a type of vacuole and degraded in response to changing cellular conditions.
Identifier: GO:0000422
Parent terms: is a autophagy
Child terms with annotated genes: mitophagy (32); mitophagy by internal vacuole formation (2)
